# Sorafenib

Organism: Homo sapiens
Source: DSigDB
Evidence: kinase inhibitor profiling, Roche panel

Targets (2):
- HIPK4 (homeodomain interacting protein kinase 4): Ki 10.0 nM
- PDGFRB (platelet derived growth factor receptor beta): Ki 3.98107 nM
